# ZNF678 (zinc finger protein 678)

Organism: Homo sapiens
Source: ChEA3 tissue library, ovary
Content: genes co-expressed with the factor in samples of this tissue

Co-expressed genes (300):
PHIP, ZNF518A, SUCO, ZNF254, ZBTB41, ATF7IP, ZNF680, ZNF43, RO60, ZBTB37, ZNF33A, ARID4B, ZNF107, ALG10B, ZNF681, ZNF322, FNBP1L, PPP1R9A, SLC30A6, KLHL24, KANSL1L, SPAST, TIA1, BIRC6, ZNF564,
ZNF770, MGA, N4BP2, DNAJC10, RBM12B, ZNF292, THUMPD1, EDEM3, SFT2D2, UBN2, MAN1A2, ZNF737, ZBED6, EXOC4, EPC1, TMEM106B, PTPN4, VPS50, ZNF117, ZNF100, MDM4, RICTOR, GTF2I, ZNF253, PUS7L,
CAND1, CARF, STK38L, RSBN1L, AKAP9, PCMTD1, BAZ2B, FBXO21, ZNF708, PLCG2, DDX6, ZMYM4, ATM, LPP, PBX1, ZNF644, AGO3, ZNF440, IRF2BP2, SCAF11, ZNF800, ZNF37A, REV3L, ELF2, RIF1,
PHC3, ZNF136, BMPR2, ZNF808, ZNF98, ZNF626, FRS2, SCAI, PTH2R, NUP133, HNRNPLL, PPP4R3B, LRBA, DENND11, RAB11FIP2, FEM1B, ZNF91, ZNF493, ZNF33B, ZMYM2, STAG2, PLXDC2, ZNF730, RP11-313J2.1, KDM5B,
ZNF627, ZNF528, ZNF124, ZNF252P, BICD1, TCP11L2, MBOAT1, ZNF561, RIMBP3C, XPO1, TRIM38, INO80D, PPIP5K2, CTD-2245F17.3, ZNF266, SP3, STON1, DPY19L4, BMPR1A, KDM7A, TCF12, PIAS2, ODF2L, LSM8, FLVCR1,
USP34, ZNF268, ZNF451, ZBTB44, ZNF616, DYRK2, MON2, ZNF93, MKLN1, SESN3, NEK4, PMS1, ZMYM6, PEX1, DCUN1D1, PCMTD2, MRPL42, SACK1A, PATJ, RP11-488L18.4, ZNF208, ZNF354B, ZNF426, GUCY1A2, YIPF4,
ZNF846, LMBR1, KRIT1, ERBB4, RC3H1, KIDINS220, ZNF623, ZNF148, ARL5A, ZKSCAN1, ZNF506, HOOK3, CHD7, NSUN3, ZBTB10, STRN, SPG11, BRWD1, MATR3, CREB1, ZC3H6, GATAD1, ZSCAN12, PUM2, ARID2,
UBR2, PIK3CA, BNIP3P40, METTL8, NHLRC2, KMT2C, ZNF397, SHPRH, ATP2B4, VCPIP1, GTPBP10, RP11-437B10.1, COP1, ZNF99, SMAD2, B3GNT2, APOL4, PEAK1, ZBTB1, ZNF441, ZZZ3, PREPL, CREBRF, REST, PPM1A,
NRSN1, RAB3GAP2, ABI2, MTR, MFN1, ZNF529, FAM241A, CD2AP, ZNF14, MINDY2, FRK, H4C4, PPP4R2, CPSF6, XIAP, PTBP2, AFTPH, SENP7, TCF4, LCOR, FAM135A, SNX13, TBC1D8B, THNSL1, ZYG11B,
MGAT4A, MORC3, ADNP, MOB1A, ANKIB1, GOLM2, ZNF844, PTPN14, MORC4, ZNF736, SLC35A3, FNIP1, ZNF543, FNDC3A, ZC3H11A, EIF4A2, RCOR3, CEBPZOS, STX6, ZC3HAV1L, SUDS3, ZPR1, USP33, RPAP2, AVL9,
PLEKHM3, DUSP19, UBE3A, PLLP, SF3B1, KCTD12, SPRED1, RASSF9, FGD4, CHD9, ZDHHC17, BEND7, CLN5, PPIG, PRKCI, KRABD5, ZNF655, CCDC186, MAP9, ZDHHC20, ADAMTSL3, ZNF429, PBRM1, ZNF138, LCA5,
FHIP2A, ZNF28, CDC73, ZNF559, PEX13, SOS1, ETNK1, ATL2, SUGT1, PHF20L1, CASP8AP2, MIA3, BLOC1S6, ZSCAN30, APPL1, RP11-277I20.2, ZDHHC21, ZNF700, LGR5, SKIL, TARBP1, ACAP2, NCKAP1, MAP3K1, RSBN1
